FOXI1
Homo sapiens, Harmonizome dataset Pathway Commons Protein-Protein Interactions

forkhead box I1. This gene belongs to the forkhead family of transcription factors which is characterized by a distinct forkhead domain. The specific function of this gene has not yet been determined; however, it is possible that this gene plays an important role in the development of the cochlea and vestibulum, as well as embryogenesis. Mutations in this gene may be associated with the common cavity phenotype. Two transcript variants encoding different isoforms have been found for this gene. [provided by RefSeq, Jul 2008] (NCBI Entrez Gene Database, 2299)

Link: http://www.ncbi.nlm.nih.gov/gene/2299
Set type: interacting protein
Association: protein-protein associations from low-throughput or high-throughput protein-protein interaction data
Measurement: association by data aggregation

Genes (2):
- APP (amyloid beta precursor protein)
- COPS6 (COP9 signalosome subunit 6)
